# H2R.p

Organism: Caenorhabditis elegans
Source: Alliance of Genome Resources curated wild-type expression

post-embryonic cell of pedigree H2R.p

Genes expressed here (4):
- egl-18 (Putative transcription factor egl-18): (L3 larva Ce, RNA in situ) PMID:29108019
- elt-1 (GATA-type domain-containing protein;Transcription factor elt-1): (L2 larva Ce, RNA in situ) PMID:29108019
- lon-3 (Cuticle collagen lon-3): (Nematoda Life Stage, in situ reporter) PMID:12019225
- mcm-4 (DNA replication licensing factor mcm-4): (Nematoda Life Stage, immunohistochemistry) PMID:21146520

Identifier: WBbt:0007157
Parent terms: is a post-embryonic cell
